Disease: polymyositis
Species: Rattus norvegicus
Database: Rat Genome Database disease ontology annotations
Description: A myositis that is characterized by muscle weakness affecting both sides of your body.
Identifier: DOID:0080745
Synonyms: idiopathic polymyositis; Multiple Myositis; Myositides, Multiple; polymyositides; polymyositis ossificans
Parent terms: is a autoimmune disease of musculoskeletal system; is a primary immunodeficiency disease; is a myositis
Child terms with annotated genes: dermatomyositis (41)
Evidence codes: ISO sequence orthology

Genes annotated directly (20):
- Ifng (interferon gamma): ISO PMID:19953283
- Il18 (interleukin 18): ISO PMID:20601655
- Ccr2 (C-C motif chemokine receptor 2): ISO PMID:15772970
- Il1b (interleukin 1 beta): ISO from CTD PMID:7979221
- Hgf (hepatocyte growth factor): disease progression, ISO PMID:8952317
- Tnf (tumor necrosis factor): ISO from CTD PMID:7979221
- Pms1 (PMS1 homolog 1, mismatch repair system component): ISO PMID:15856462
- Mmp9 (matrix metallopeptidase 9): ISO PMID:11157561
- Tnfrsf1b (TNF receptor superfamily member 1B): severity, ISO PMID:11055823
- Tnfrsf1a (TNF receptor superfamily member 1A): severity, ISO PMID:11055823
- Cyp27b1 (cytochrome P450, family 27, subfamily b, polypeptide 1): ISO from CTD PMID:20427501
- Cx3cl1 (C-X3-C motif chemokine ligand 1): ISO PMID:22394569
- Eln (elastin): ISO PMID:12643515
- Mmp1 (matrix metallopeptidase 1): ISO PMID:11157561
- Il4 (interleukin 4): ISO PMID:19953283
- Il6 (interleukin 6): ISO from CTD PMID:7979221
- Il1a (interleukin 1 alpha): ISO from CTD PMID:7979221
- Slit2 (slit guidance ligand 2): ISO PMID:32213157
- Robo1 (roundabout guidance receptor 1): ISO PMID:32213157
- Stat4 (signal transducer and activator of transcription 4): susceptibility, ISO PMID:24632671

Further genes annotated to more specific terms (26):
- Tnfrsf13b (TNF receptor superfamily member 13B)
- Gstm1 (glutathione S-transferase mu 1)
- Otulin (OTU deubiquitinase with linear linkage specificity)
- C2 (complement C2)
- RT1-CE13 (RT1 class I, locus CE13)
- Ikbkg (inhibitor of nuclear factor kappa B kinase regulatory subunit gamma)
- Fas (Fas cell surface death receptor)
- Serpina1 (serpin family A member 1)
- Cd36 (CD36 molecule)
- Dock11 (dedicator of cytokinesis 11)
- Tlr4 (toll-like receptor 4)
- Lta (lymphotoxin alpha)
- Tlr2 (toll-like receptor 2)
- Vdr (vitamin D receptor)
- C3 (complement C3)
- Mbl2 (mannose binding lectin 2)
- Cfb (complement factor B)
- Angptl2 (angiopoietin-like 2)
- C9 (complement C9)
- Havcr2 (hepatitis A virus cellular receptor 2)
- Cd40lg (CD40 ligand)
- RT1-Ba (RT1 class II, locus Ba)
- Thbd (thrombomodulin)
- Tlr9 (toll-like receptor 9)
- Psmb8 (proteasome 20S subunit beta 8)
- Cd40 (CD40 molecule)
